# UDP-xylose transmembrane transport

Organism: Macaca mulatta
Source: Gene Ontology annotations
Aspect: biological process
Evidence codes: IEA electronic annotation

The directed movement of UDP-xylose into, out of or within a cell, or between cells, by means of some agent such as a transporter or pore. UDP-xylose is a substance composed of xylose in glycosidic linkage with uridine diphosphate.

Genes annotated directly (1):
- SLC35B4 (solute carrier family 35 member B4): involved in, IEA

Identifier: GO:0015790
Parent terms: is a pyrimidine nucleotide-sugar transmembrane transport
